PMC5762365-oncotarget-08-111866-s002.xlsx-hep Down Nor Samup-Gene Id
Homo sapiens, Enrichr library Rummagene signatures

Study: PMC5762365
Set type: gene sets mined from supplementary tables of open-access papers
Resource: https://rummagene.com/

Labelled down (1709):
PHIP, RHOBTB3, ZNF384, RAB33B, SERPINE2, HNRNPUL1, POGK, ZFC3H1, TSC1, CTHRC1, RGL2, CEP170, UBE4A, DYRK1A, HIPK3, KREMEN1, ZNF451, ABCC4, MTMR6, DDR1, FRMD5, RIPOR1, NT5DC3, RBM33, MON2,
PCYT1A, BPNT2, NFAT5, MTMR10, PLEKHF2, FBXO21, BTN2A3P, QSOX2, SLC39A6, DNAJB14, NECTIN1, ANKZF1, FOXJ2, TNFAIP8, USP53, RAB3GAP2, UBA6, TRPM7, ENTPD4, GSK3B, PLD2, NCBP1, CIC, CES3, ZMIZ2,
SETD5, SZRD1, LYPLAL1, AHNAK, YY1AP1, ACO2, DENND11, IQGAP3, PFKFB3, RAPH1, SERAC1, LMBR1L, TJP1, BLOC1S6, ARB2A, SLAIN2, CEP41, PTPRF, SLC9A8, BICRAL, SETD1B, SLC45A3, POLR2M, ZDHHC21, PLEKHA2,
TNFRSF10A, PTPN23, MBD6, KANSL1L, BCAR3, SNX27, MT1X, NDFIP2, ARVCF, TADA2B, KRAS, ERBIN, PPP1R15B, CLTC, SHC1, TMEM68, ARID4B, ACAP2, N4BP2, UBXN7, TBL1XR1, LDB1, CHM, SZT2, XPR1,
RBSN, CTSB, MAN1A2, OCLN, TET3, AFAP1, CCSER2, SAV1, FAM120A, STAG2, RUBCN, TNFAIP3, DSG2, SACS, LPGAT1, EIF2S3, RNF170, STAT1, SMURF1, SMAD3, EZH1, HIVEP1, ZZEF1, BMAL2, STX17,
TNKS2, PLEC, KATNAL1, RABGAP1, RHBDF2, UBE3A, NIT1, ZDHHC9, DNM1L, MLLT10, KLHL17, USP6NL, TRIP11, DOCK5, BTBD10, RAPGEF2, IFT140, NUB1, CEP350, CNOT6, PJA2, USO1, DPY19L1, PAFAH2, PHC3,
SSH1, BCL3, MAP3K20, ANXA2, ZDHHC8, CCN1, USP20, WAC, KLF6, BMI1, VRK2, IPO13, RFX5, UHRF2, TMSB10, TACC1, ERCC6L2, UBR2, BLTP2, TNS4, VPS33B, STX2, EPRS1, GRB10, PTBP3,
RHOC, RASAL2, CEP68, ARIH1, PLS1, TRAF3, TWSG1, ZC3H14, CERS6, MYO1E, NUP98, STAM, ABR, PLBD2, NNT, CBLL2, ANKRD12, AGTPBP1, DENND1C, ELK4, ZYG11B, PLXNB2, MRNIP, HUWE1, GEN1,
UBAP2, NKTR, QSOX1, FNDC3A, DAB2, APBA3, WRN, MIGA2, OSBPL11, SLC12A7, SCYL2, SETDB1, AVL9, ICAM1, EFNB1, PTPN1, BTN2A2, ETV3, KIF3C, ZNF507, RERE, ATF7IP, IGFBP4, PDZD8, NIPAL3,
ZHX3, VMP1, CCDC6, PLEKHA1, SORBS1, SFXN3, TAPBP, SYNJ2BP, PARP10, NCOA1, DRAM2, MYO9B, AGRN, IGF2R, KIAA1217, CDC50A, C1S, TSC22D1, TBX3, GCLC, PRRC2C, MINDY2, CUL5, WSB2, MYO15B,
ORAI2, PHF21A, CDK18, MEGF8, POFUT3, TOPBP1, ASPH, TPTEP2-CSNK1E, EXOC5, SLC25A36, WIZ, TNFRSF10B, SOX4, ARID2, CRYBG3, EHBP1L1, RMI1, HGSNAT, NFKB2, SRP72, SUPT5H, TM7SF3, RCBTB1, CNOT4, TUT7,
TRIM38, TASOR2, PDS5A, CCNT1, ISG20L2, ANGEL2, ZDHHC17, RGP1, ALG11, USP46, ARID5B, MKLN1, CDC14B, NT5C2, KLHL42, MRTFB, CAPRIN2, RIOK3, APOBEC3F, BCL10, BAZ2B, SLC50A1, TMEM184B, CHUK, CLCN3,
PBXIP1, PIP5K1C, TPP1, TAF1C, TRAK2, ESYT2, ORMDL1, EPM2AIP1, MMP14, GAB4, CREBZF, GRAMD1A, NAPG, C2CD5, RFK, TRAPPC11, IDE, GON4L, SLC25A37, RAB40B, USP33, RUNX1, RRM2B, MBOAT7, MET,
NADSYN1, STK11IP, SH3RF1, MARCHF2, SLC39A10, PEAK1, DEDD, LARP4, SIN3A, LSG1, ESCO2, H6PD, LNX2, RNF146, AFTPH, PXN, GBA2, HERPUD2, TCF7L2, GNPDA2, FOSL2, UFM1, PLEKHA6, AP4E1, ATM,
FAM234B, TCIRG1, RNF6, INVS, CPT1A, MYO1D, TTC3, BCL9, ANKLE2, ZNF562, NUP210, GIT1, XPO7, STRN, PTGR3, CLIP2, MYSM1, AGGF1, DDX46, TMOD3, MSANTD4, ZFP91, HSPA12A, PNRC1, FAM168A,
MIER1, AKAP9, SP140L, WNK1, NBEAL2, ITGB1, PANK3, TXNRD1, CIT, TIPARP, OCRL, ETAA1, FARP2, RAB11FIP1, NCBP3, MED23, ZNF319, WASHC4, PIK3R1, TAF1, KRIT1, SCRN1, NISCH, BRWD1, CDH1,
STAM2, NF1, GDE1, EZR, SUFU, KDM3B, CLN5, PPP6R3, MAP7D1, HIPK1, TNPO1, DDX12P, HERC4, KDM6B, QRICH1, DPY19L4, CAPN1, OTUD4, TRIM33, SEMA3G, CDK19, ZNF251, CEP164, SCRN3, KIF3B,
MICAL3, DNAJC13, LPIN3, MFAP3, SLC44A1, KAT6A, STAU2, GAB2, MTOR, ZBTB24, STXBP3, SLC35A5, UBASH3B, SOCS5, PARP4, USP28, CDC14C, VPS41, PMS2, ZFP36L1, KIF21A, RBM25, SP110, SCAMP1, ARID1A,
PRRC2A, LATS2, FAM53C, CAMTA2, NEK9, SERINC2, ITGB5, SH3GLB2, SRRM1, USP9X, DPP8, LYRM2, CLMN, EFR3A, RYBP, PRKAA1, SKIC3, CBR4, FNBP4, SGPP1, ZCCHC8, DBN1, SNRK, DDX11, TIMP2,
ARHGEF18, WDR13, PKN2, TNFRSF10C, SNTB2, TTC13, RIC8B, PALLD, AREL1, MARVELD2, ENC1, NEO1, GOLM2, GARRE1, POMGNT1, TMEM106B, MAN2A2, ICE1, SLC25A51, ZNF664, CAD, SH3BP4, MARCHF7, LRBA, RANBP10,
RNF169, CEP170B, FAM193A, STX3, NAA15, TBC1D25, SENP1, ZNF561, RALGAPB, DTX3L, STK38, ATXN1, MOB1B, SMIM14, SEMA4F, CHTF8, PTPN6, PTER, EXOC6, KMT2A, MSL2, NPAT, STYX, GTF2H3, SLC39A9,
MBP, DENND6A, KPNA6, TRMT5, SBNO2, JAK1, PAPOLA, MECP2, EMSY, PHYKPL, CHTF18, CNTNAP1, ATXN2, ETS2, NR1D1, PPFIBP2, MAP4K5, ATP6AP2, ZBTB6, LPP, GIGYF1, CBX6, SAMD8, ATN1, ACAD10,
MEGF9, PHF3, SPEN, ZER1, CNST, DUSP6, BAZ2A, YTHDF3, SUSD2, RDX, PEX16, JUP, IFT74, SELENON, RAD54L2, KIDINS220, NFIX, PTPRG, ACAD8, TEP1, RO60, PCMTD2, SMARCC1, BTN2A1, LMAN1,
TSC2, MXI1, CMBL, RIGI, HOMER2, TMEM50B, APP, MSANTD3, ZDHHC18, EIF2AK4, DBT, TRAPPC9, SUPT20H, SMYD4, DCAF8, CCND3, SPSB1, APOBEC3H, ENGASE, PPP2R5E, GOLGB1, SH3RF2, AEBP2, RIC1, SACK1G,
KLC1, MAPK8IP3, WWP1, FAABTP, MAST2, RNF2, ZBTB44, WRAP73, MR1, HIP1, RAP2A, CTR9, DCAF5, ARRDC3, TRIM25, MSH3, BMP1, SIK2, PRRG1, AP1G2, HELZ2, MSI2, SECISBP2, CEMIP, CCNL1,
OAS1, NCOR2, POC1B, RP2, TMF1, ZSCAN29, PPP1R9A, NAA16, ELF4, ATRX, MTCL2, PLEKHG4, RNF213, NXPE3, PHF6, CC2D1A, KLHL36, SFN, AGL, PAN3, ANKRD52, USP54, SPRING1, SIAE, GRN,
PAWR, SPIDR, SMC5, AP5M1, MYO6, VEZT, RAB8B, BBS4, SH3BGRL3, PABIR2, VPS4B, SLC36A1, RC3H2, TTPAL, BROX, ELK3, NIPSNAP2, ZNF106, PLEKHG2, PICK1, MAPK8, PPP2R1B, SMAD4, LIMD1, PIKFYVE,
ZNFX1, MIF4GD, ZC3H12A, ATP2A2, RAF1, RAB7A, JADE2, ELF3, PIP4K2C, IFNGR1, CREBBP, DDX24, HOOK1, RHBDD1, TWF1, CCDC125, SLC37A3, PARD3, ABHD3, FRYL, ABHD18, SPCS3, PLEKHH1, CYP2S1, FLYWCH1,
EPG5, EGR1, DENND2B, CAMSAP2, CDC42SE1, TRAF3IP2, EP300, ZC3H13, NCDN, MYO1C, FLCN, CMTM4, AFF4, MAST3, SMAD7, DCLRE1A, TRMT1L, TCF12, SNX30, CRY1, TRUB1, MLEC, NSD2, USP12, CCDC92,
MAP1S, PHF20L1, ADARB1, F2R, USP45, DIS3, TAF1L, ANKEF1, INPPL1, TMEM164, STK17B, CEP95, ISYNA1, USP8, VSIG10L, PHTF2, PHLPP1, RELCH, ATP6V1A, KIF3A, SREK1, PHF20, TSC22D2, PERP, CLCN7,
MEF2A, TTC17, PHF12, ATG2B, NEMP1, FUT8, RIPK1, RPS6KA4, SUZ12, NEK7, MIDEAS, FYRD1, DIP2A, TIMP1, DZIP3, CTIF, SNN, SPIRE1, TSPAN17, PWWP3A, SH3KBP1, POT1, LIMK1, SERPINB1, FIGNL1,
GNB5, UBE2G2, ZNF791, ARGLU1, LYRM7, RAB40A, TMED10, HLTF, HIF1A, APPBP2, ADAT1, YTHDC2, TOR1AIP2, ANKRD27, ACTN4, PSD4, SENP7, CUL4B, EIF2AK1, CCDC14, FAM3A, EOGT, VWA8, LRRC57, TMEM245,
YTHDF2, CD59, ETNK1, ZFYVE9, FBXL17, KMT2D, PWWP2A, NDRG1, OGT, DPY19L3, S100A6, UNC13B, EPN2, ZBED5, EDEM1, TSNAX, STX7, SBNO1, ODR4, TBC1D2B, EGFR, LIPA, ECPAS, RNF19B, SUN1,
BRD10, JADE3, ATG14, PIAS3, TTC8, TRIB1, CSF1, ZBTB34, ZNF148, MPZL2, HDAC7, S100A4, RAD50, EVI5, GPR107, PPP1R12A, NFRKB, CLCC1, KMT2E, PRDM2, COMMD3-BMI1, CSTF2T, YLPM1, IPO7, ENTPD2,
LRP6, VCL, GATAD2A, ADAR, DMTF1, INO80B, UBE3B, ADAM10, TMEM80, WDR26, THBS1, RNF14, N4BP2L2, TMCO6, ABHD13, RASA2, CASP2, MINK1, UEVLD, SEPTIN11, WASL, REEP2, PNISR, CEP120, ABI1,
SMURF2, EXOC4, GPAT3, INPP5F, FHL3, FAM76B, MCM3AP, ARHGAP35, PDCD4, ZNF770, GFM2, SFI1, APAF1, FHL2, SERPINB9, SPAG1, RNF11, KATNIP, SLC6A6, XRN1, TBC1D9B, SH3PXD2B, SGCB, ANKFY1, FAF2,
ZCCHC14, ZZZ3, BMPR2, RABGAP1L, LACTB2, ATP8B1, PTPN21, CELSR2, NHSL3, NOTCH2, TARBP1, PAN2, SIK3, HP1BP3, PPFIA1, EPDR1, RBM27, FAM234A, MIB1, GSTK1, ZKSCAN8, TAB3, ENDOD1, PURB, MFHAS1,
KDM7A, SMAD5, GALNT10, VPS13B, TMTC3, FBXO41, PPFIBP1, WDR6, NFE2L3, RAB11FIP2, OPTN, POLR3GL, ARHGEF12, ZDHHC23, MFGE8, AGO4, RBM5, MIOS, ASH1L, NEDD4, BBX, AXL, RNF43, PAXBP1, NBN,
PHLDB1, CASK, CRY2, SCARB2, TMED8, ATOSA, PLD3, ADNP2, ANO9, SLC26A2, C2CD3, LYPLA1, SATB2, CLOCK, TECPR2, SP100, TUBG2, SLC48A1, CCNT2, SREBF2, SLC4A7, IQGAP1, RAD18, ZBTB26, FBXW7,
HOOK3, KMT2C, SETD2, MARCHF6, DDX11L8, WBP1L, CD46, CUL9, KDM4A, KLHL9, UBA3, TGIF1, CEMIP2, USP6, ADAM17, ARNT, LATS1, YPEL5, XPC, KNTC1, LAMP1, WWC1, SLC67A1, DDHD2, RHOBTB2,
APC, SLMAP, UBLCP1, NEIL2, TMEM41B, MTMR1, RAB40AL, TMEM209, RBL2, LMBR1, FYTTD1, MIB2, TINAGL1, TBC1D13, ELOVL1, CUX1, EXD2, SMARCC2, SMCR8, ZNF335, SLC26A11, RNF141, DNAJC3, ARHGAP32, ZNF839,
MAP3K2, CTDSPL2, FAM111A, JAG1, FBXO28, SLCO2B1, GPATCH2L, SP140, CPD, TAF13, DERPC, CYB561D1, DYNLT3, PER2, CLDND1, NUMA1, CHD6, CDC73, ANXA3, HMGXB4, DHX40, CNTROB, KDM1B, MEX3C, ZKSCAN5,
PDCD6IP, PRR14L, MTMR4, GDI1, ZNF260, ZBTB11, CLDN4, URB1, TAOK1, KHDC4, FBXL4, RBPJ, ARHGEF17, PIK3CA, TRIM56, GNAQ, AHCYL2, ICOSLG, JUNB, GNPTAB, RAI1, BLZF1, PTCH1, FZD6, ARHGAP27,
PPP1R21, IFT81, RPGRIP1L, TSPYL2, KCTD10, NHLRC2, ZNF704, GAA, PACS2, HINFP, HPS4, DVL3, CSNK1E, MTPN, ALAS1, UBR1, PRKD3, ANXA2P2, TEAD1, AP2A1, NXT2, SLC8B1, GPD1L, TYW5, NACC1,
AP3M1, RGMB, SERINC5, RUFY2, JOSD1, EPS8L2, NMD3, SETX, LRCH4, TRIM44, ATP6V0A1, CTTN, ANKRD13A, TTC23, FAM13B, AKAP8L, ABCC3, FKBP15, NAPEPLD, RALGDS, RNF214, RBM22, CSRNP2, PIGG, MAT2A,
CCNL2, SCAF11, F11R, ATF3, SNAPC4, ULK1, SERTAD2, P4HA2, SRRM2, APOBEC3G, UBXN4, HDAC5, RPS6KA1, EEIG1, NCOA7, FAM120B, ATXN7, CBX5, ZNF146, LZTR1, CYTH3, STIM2, BCL9L, AKAP13, ASB7,
TUBGCP6, AGO2, REST, MICAL2, EDA, FHIP2B, KLHDC10, SOCS4, PPP1R2P1, MISP, DLG5, NSD3, ZC3H11A, CBFA2T2, WDFY3, CEP85, GAPVD1, EIF2AK2, OAS3, ADD3, DYRK2, ZNF281, IMPDH1, MED13L, S100PBP,
MAP4, ULK3, VPS13A, PIK3CB, DGKD, PFKP, RAB5B, TMEM192, ERO1A, TLE3, PPP1R18, TOM1L2, SUGP2, SLC25A12, RHOQ, SIPA1L1, JRKL, MLXIP, TAGLN2, KDM4B, MYO5C, CNNM4, KNL1, WIPF2, COG5,
ADAM9, ZNF592, E2F3, WDR73, UFL1, BAG5, TMEM64, EIF2S3B, SLC38A1, DENND4C, PPARD, USP32, TRAPPC10, CRIM1, MYO5B, EIF3A, PARP14, CITED2, PRPF39, ARHGAP21, CMTR2, PEX1, FOSL1, LRSAM1, CFAP97,
EFCAB14, ITPRIPL2, TCEANC2, RNMT, TMEM170A, PSEN1, RICTOR, OSBP2, FAN1, UACA, FAM219A, BRWD3, RSPH3, SHKBP1, LHFPL2, BMP4, AFF1, TENT4B, AXIN2, SPAG9, TSHZ1, ZNF623, OSBPL10, ZNF800, RPRD1A,
PSAP, KDM5A, IPO8, APOBEC3D, ATP11B, HMGXB3, FYCO1, DLG1, ICE2, MEAK7, ELF1, NIPA1, ATF6, MT2A, PLK2, RALGPS2, CDK17, CDIN1, ZMYM4, SLC35E2A, GCC2, ZBED4, ABCA2, SEMA4B, BCR,
GOLPH3L, ANGEL1, GAS2L3, ODF2, WDR27, DENND4B, GOLGA7, UTP25, SLC7A11, KLHL20, PCMTD1, NPHP3, LIMS1, FOXJ3, BCAS3, NUMB, EIF4G3, ZNF436, CHSY1, PATL1, ZNF266, HLCS, DCUN1D1, TMEM33, MIA3,
FRS2, MOB1A, APBB2, HIP1R, ZBTB4, EPS15, ZNF609, MPZL3, PDCL, SUCO, SLC41A2, RALBP1, FCHO2, SSH2, MBD5, PPP1R2B, TMEM268, ABHD2, CBLL1, TNRC6B, ECHDC2, MTCL1, ABCC5, MUTYH, CLIP1,
ZNF292, RNF24, STX12, R3HDM1, PDP2, PABPC1L, IL6ST, SLC25A46, VPS13C, FKTN, PATJ, CSRNP1, KIAA0319L, M6PR, SASH1, BAIAP2L1, PAM, CDON, ADCY6, ECE1, NETO2, RAB23, POLK, POGZ, PRP4K,
TNFRSF10D, BMPR1A, FLAD1, RBFOX2, ELOVL7, GIT2, ITM2C, ADGRG1, CD9, TMEM184A, VPS8, ERLIN2, UBL3, CAMK2G, MKNK2, EXOC8, WDR48, MYCBP2, AKNA, MFN1, ERAP1, OSBP, PAQR3, ZDHHC20, EXOC1,
MBNL2, DOCK1, MRPS27, NLK, PFKFB2, CBL, SLK, SKIL, ITPR3, PLXNA1, ZBTB39, IDS, CYLD, TMEM94, LRRC1, B3GALNT2, HOMER1, ZMYND11, LAMB2, UBN1, BTAF1, PDLIM7, GPCPD1, SAMD4A, STAT2,
CAB39, TMEM131L, UBE2H, ANKIB1, CORO1C, WDR90, UBE3C, PIGN, LENG8, DUSP1, SHOC2, FOXK1, GNS, MYO18A, GRAMD4, EXT2, SLC12A6, FAM199X, RCOR1, ACOT9, GNA13, EPB41L5, UBXN2B, GMFB, PLXNA3,
NKX3-1, RBBP6, TOR1AIP1, SH3BP2, TMX3, GLTP, BLTP1, CAST, CSNK1G1, CCNJL, TMEM185B, UHMK1, LRRC58, GLS2, NUFIP2, MPZL1, BTBD1, FBXO33, NPTXR, REXO1, SACK1H, MTMR3, MREG, EDEM3, VPS39,
PPP1R2, RSF1, KIAA1958, SPTY2D1, NCEH1, SLC25A52, SRSF11, TMEM184C, SLC35E2B, TNS1, DCP2, CLK1, SPTLC1, ZFYVE27, ZDHHC5, PRPF38B, PLEKHB2, ATAT1, FAM91A1, TNS2, KLF10, BACH1, CUL7, AP2B1, PITPNM1,
TUBGCP4, SGSM2, CCDC90B, OGDH, BTG2, CERT1, RECQL, IFT122, BSDC1, MARK3, OTUD6B, CSGALNACT2, CANX, CDKN1A, TCAIM, PML, SUSD6, DSC2, LUZP1, GTPBP2, ADAT2, NPTN, HSPG2, PPARA, PHLDA3,
MRAS, ZC3H11B, OSBPL8, DNM2, ZNF692, MEF2D, YAP1, GPC1, PHKA1, PIAS1, ZMYM1, SP1, IFNAR1, CPNE3, ZNF24, VGLL4, PTPN4, KLHL8, PON2, LPCAT4, YWHAG, JUN, MED13, PGGHG, RPRD2,
PPP2R2A, ARL6IP5, IDH3A, RAB11FIP5, NR1D2, CRTC3, ASAP2, HMGA1, KIAA0232, CD2AP, LIMA1, MXD1, PREPL, MAN2C1, MICAL1, RCOR3, CDR2L, ACADVL, CDC42BPB, TUBB6, RLIM, STAT6, EPB41, CHML, LCOR,
BTRC, ATF7, CHP1, DTX4, TMEM87B, CD99L2, CAND1, GGA1, MOB3A, SUMF2, FNIP1, PHLPP2, TULP3, IGFBP2, CGGBP1, BTBD7, PITRM1, ATP11A, AMD1, HOOK2, CPEB4, FIG4, ZSCAN30, RASA1, UBA1,
VCPIP1, CLASP2, PRPF3, YEATS2, PLCD3, SVIL, USB1, TANC1, RNF38, DDHD1, SP3, MOSPD1, SECISBP2L, SAMD4B, BDP1, LYSMD3, FAT1, B3GNT3, PILRB, ZFX, TGFBR1, KAT6B, RBAK, TPCN1, RHOT1,
AKAP11, CAPN2, ITPRID2, MADD, VPS16, R3HDM2, NIN, AKAP10, SLC35F2, HPS5, WASF2, GFM1, MARK4, NCS1, SMAD1, FGD4, ITGAV, JMY, PTAR1, AGR2, SPIN1, ZBTB17, NFIC, REEP3, GRK3,
RASSF3, S100A11, CTDSP2, SIN3B, DGKQ, LPIN1, METTL25B, PARD6B, OSGIN2, C1RL, OSTM1, APOBEC3B, OXR1, TCTA, PIGX, CIZ1, RBM26, MAML1, SQOR, BRPF3, DCTN4, MTX3, DDX17, TRIM32, TBC1D5,
PARP3, MAMDC4, VPS37B, PPL, SIRT7, EVPL, ARF3, FBXO30, FNBP1L, KITLG, TP53BP1, DAG1, GSE1, PKD2, AHDC1, RBM12B, MAGT1, SEPSECS, GATAD2B, NUP58, RANBP6, CDC42BPA, FAM219B, LARP4B, ATP2B4,
OGA, STK38L, SCNN1A, LRRFIP1, SORL1, ROCK1, INAVA, ZFP62, MORC4, PANX1, B4GALT5, ARHGEF11, CSNK1G3, FRRS1, ACER3, LRRC8B, CTC1, ZBTB5, HECTD4, INPP4A, SS18, PROSER1, UBP1, ADAM19, ZBTB10,
CSDE1, SHANK3, CYFIP2, ITSN2, ARHGAP12, ZNRF3, ZC3HAV1, SGPL1, LRRC14
